GO term: plant-type cell wall (part 2 of 2)
Species: Arabidopsis thaliana
Database: Gene Ontology annotations
Description: A more or less rigid structure lying outside the cell membrane of a cell and composed of cellulose and pectin and other organic and inorganic substances.
Identifier: GO:0009505
Synonyms: cellulose and pectin-containing cell wall
Parent terms: is a cell wall
Child terms with annotated genes: primary cell wall (4); secondary cell wall (23); sieve plate (4)
Aspect: cellular component
Evidence codes: HDA high-throughput direct assay; IBA biological aspect of ancestor; IDA direct assay; IEA electronic annotation; ISS sequence or structural similarity; TAS traceable author statement

Genes annotated directly, continued:
- mMDH1: located in, HDA PMID:16287169
- MPPBETA: located in, HDA PMID:16287169
- MSR2: located in, HDA PMID:16287169
- mtHsc70-1: located in, HDA PMID:16287169
- MTHSC70-2: located in, HDA PMID:16287169
- MTO3: located in, HDA PMID:16287169
- MUM2 (Glycosyl hydrolase family 35 protein): is active in, IBA | located in, HDA PMID:15593128; IDA PMID:18165329
- NADP-ME2: located in, HDA PMID:16287169
- NDC1: located in, HDA PMID:15593128
- NOP56: located in, HDA PMID:16287169
- NSH3: located in, HDA PMID:14595688
- P5CR: located in, HDA PMID:16287169
- PAP10: is active in, IBA | located in, HDA PMID:16287169; IDA PMID:22319074
- PAP24: located in, HDA PMID:14595688
- PAP25: is active in, IBA | located in, HDA PMID:14595688; IDA PMID:25270985
- PDCB1: located in, HDA PMID:16287169
- PDF1.5: located in, IDA PMID:34638794
- PDF1A: located in, HDA PMID:16287169
- PDF2.1: is active in, IBA | located in, IDA PMID:31842759; IEA
- PDF2.5: located in, IEA
- PDIL2-2: located in, HDA PMID:16287169
- PDIL5-2: located in, HDA PMID:16287169
- PDLP1: located in, HDA PMID:16287169
- PELPK1: is active in, IBA | located in, IDA PMID:25850299
- PER64: is active in, IBA | located in, HDA PMID:16287169
- PFL: located in, HDA PMID:16287169
- PG2: is active in, IBA | located in, IDA PMID:26106400
- PGIP1: located in, HDA PMID:14595688; HDA PMID:16287169
- PGIP2: located in, HDA PMID:14595688; HDA PMID:15593128; HDA PMID:16287169; IDA PMID:22319074
- PGK1: located in, HDA PMID:16287169
- PHB2: located in, HDA PMID:16287169
- PHB4 (prohibitin 4): located in, HDA PMID:16287169
- PHI-1: located in, HDA PMID:16287169
- PHT3;1: located in, HDA PMID:16287169
- PIE1: located in, HDA PMID:16287169
- PIN1: located in, IDA PMID:18539115
- PME2: is active in, IBA | located in, HDA PMID:16287169
- PME3 (pectin methylesterase 3): is active in, IBA | located in, IDA PMID:19001564; IDA PMID:22319074; IDA (part of PO:0020100) PMID:26183897
- PMEPCRA: located in, HDA PMID:14595688
- PMH2: located in, HDA PMID:16287169
- PNP-A: located in, HDA PMID:15593128
- PP2AA3: located in, HDA PMID:16287169
- PPME1: located in, IDA PMID:17971035
- PR1: located in, HDA PMID:15593128
- PR5: located in, HDA PMID:15593128
- PRF1: located in, HDA PMID:15469496
- PRX52: is active in, IBA | located in, HDA PMID:14595688; IDA PMID:32699027
- PRXCA: is active in, IBA | located in, IDA PMID:16284776
- PRXCB: is active in, IBA | located in, HDA PMID:14595688; IDA PMID:16284776; IDA PMID:22319074
- PRXR1: is active in, IBA | located in, IDA PMID:32699027
- QSOX1: colocalizes with, IDA PMID:17568770
- RALFL33: located in, HDA PMID:16287169
- RAN-1: located in, HDA PMID:16287169
- rbcL (ribulose-1,5-bisphosphate carboxylase/oxygenase large subunit): located in, HDA PMID:16287169
- RBCS3B: located in, HDA PMID:15593128
- RCA: located in, HDA PMID:16287169
- RCN1: located in, HDA PMID:16287169
- RGP1: located in, HDA PMID:16287169
- RGP2: located in, HDA PMID:16287169
- RHC1A: located in, HDA PMID:16287169
- RHS13: located in, IDA PMID:28138059
- RNS1: located in, HDA PMID:14595688
- RP1: located in, HDA PMID:16287169
- RPL23AA: located in, HDA PMID:16287169
- RPS10B (RNA binding Plectin/S10 domain-containing protein): located in, HDA PMID:16287169
- RPS15A: located in, HDA PMID:16287169
- RPS18C: located in, HDA PMID:16287169
- RPS5A (ribosomal protein 5A): located in, HDA PMID:16287169
- RPS5B: located in, HDA PMID:16287169
- RPT3: located in, HDA PMID:16287169
- RPT4A: located in, HDA PMID:16287169
- RS27A: located in, HDA PMID:16287169
- RUL1: located in, HDA PMID:15593128
- RXF12: located in, IDA PMID:12154138
- SAM-2: located in, HDA PMID:16287169
- SAM1 (S-adenosylmethionine synthetase 1): located in, HDA PMID:16287169
- SBT3.3: located in, HDA PMID:16287169
- SBT3.5: located in, IDA PMID:24665109
- SBTI1.1: located in, HDA PMID:15593128
- scpl42: located in, HDA PMID:15593128
- SCPL45: located in, HDA PMID:16287169
- scpl46 (serine carboxypeptidase-like 46): located in, HDA PMID:16287169
- SDH1-1: located in, HDA PMID:16287169
- sks13: located in, IDA PMID:34626184
- sks17: located in, HDA PMID:14595688
- sks5: located in, HDA PMID:14595688; HDA PMID:15593128
- SKS6: located in, HDA PMID:14595688; HDA PMID:15593128
- sks9: located in, HDA PMID:16287169
- SKU5: located in, IDA PMID:12119380; HDA PMID:14595688
- SS3: located in, HDA PMID:14595688; HDA PMID:16287169
- SUS2: located in, HDA PMID:16287169
- SUS5: located in, IDA PMID:19470642
- SUS6: located in, IDA PMID:19470642
- TCH4: is active in, IBA | located in, IDA PMID:9414546
- TPI: located in, HDA PMID:16287169
- TRX-M4: located in, HDA PMID:15593128
- TRX3: located in, HDA PMID:15593128
- TUA2: located in, HDA PMID:16287169
- TUA3: located in, HDA PMID:16287169
- TUA4 (tubulin alpha-4 chain): located in, HDA PMID:16287169
- TUA5 (tubulin alpha-5): located in, HDA PMID:16287169
- TUA6: located in, HDA PMID:16287169
- TUB2: located in, HDA PMID:16287169
- TUB3: located in, HDA PMID:16287169
- TUB4: located in, HDA PMID:16287169
- TUB5: located in, HDA PMID:16287169
- TUB7: located in, HDA PMID:16287169
- Tudor1: located in, HDA PMID:16287169
- UAP56b: located in, HDA PMID:16287169
- UBQ8: located in, HDA PMID:16287169
- UBQ9: located in, HDA PMID:16287169
- UGD3: located in, HDA PMID:16287169
- UNE5: located in, HDA PMID:16287169
- VDAC2: located in, HDA PMID:16287169
- VDAC3: located in, HDA PMID:16287169
- VHA-A: located in, HDA PMID:16287169
- WAK1: located in, IDA PMID:8702686
- WAKL1: located in, ISS PMID:14576286
- WAKL2: located in, ISS PMID:14576286
- WAKL4: located in, IDA PMID:16286448; ISS PMID:14576286
- WAKL5: located in, ISS PMID:14576286
- WAKL6: located in, IDA PMID:14576286
- XCP2: located in, HDA PMID:15593128
- XSP1: located in, HDA PMID:15593128
- XTH11 (xyloglucan endotransglucosylase/hydrolase 11): located in, IDA PMID:33932060
- XTH12: is active in, IBA | located in, HDA PMID:15610358
- XTH17: is active in, IBA | located in, HDA PMID:16287169
- XTH24: is active in, IBA | located in, HDA PMID:15610358; HDA PMID:16287169
- XTH4: is active in, IBA | located in, HDA PMID:15593128; HDA PMID:15610358; HDA PMID:16287169
- XTR6: is active in, IBA | located in, HDA PMID:14595688
- XYL1: located in, HDA PMID:15593128; HDA PMID:16287169
- XYL4: located in, HDA PMID:15593128

Genes annotated directly: is active in, IBA (143):
- AT1G02810 (Plant invertase/pectin methylesterase inhibitor superfamily)
- AT1G05250 (Peroxidase superfamily protein)
- AT1G09550 (Pectinacetylesterase family protein)
- AT1G14550 (Peroxidase superfamily protein)
- AT1G14890 (Plant invertase/pectin methylesterase inhibitor superfamily protein)
- AT1G18310 (glycosyl hydrolase family 81 protein)
- AT1G29980 (choice-of-anchor C domain protein, putative (Protein of unknown function, DUF642))
- AT1G30870 (Peroxidase superfamily protein)
- AT1G34510 (Peroxidase superfamily protein)
- AT1G44970 (Peroxidase superfamily protein)
- AT1G49490 (Leucine-rich repeat (LRR) family protein)
- AT1G49570 (Peroxidase superfamily protein)
- AT1G54620 (Plant invertase/pectin methylesterase inhibitor superfamily protein)
- AT1G56100 (Plant invertase/pectin methylesterase inhibitor superfamily protein)
- AT1G57590 (Pectinacetylesterase family protein)
- AT1G62760 (Plant invertase/pectin methylesterase inhibitor superfamily protein)
- AT1G62770 (Plant invertase/pectin methylesterase inhibitor superfamily protein)
- AT1G68850 (Peroxidase superfamily protein)
- AT1G70720 (Plant invertase/pectin methylesterase inhibitor superfamily protein)
- AT1G77100 (peroxidase superfamily protein)
- AT2G01610 (Plant invertase/pectin methylesterase inhibitor superfamily protein)
- AT2G04060 (glycosyl hydrolase family 35 protein)
- AT2G15880 (Leucine-rich repeat (LRR) family protein)
- AT2G16730 (glycosyl hydrolase family 35 protein)
- AT2G24800 (Peroxidase superfamily protein)
- AT2G26440 (Plant invertase/pectin methylesterase inhibitor superfamily)
- AT2G31425 (Plant invertase/pectin methylesterase inhibitor superfamily protein)
- AT2G34060 (Peroxidase superfamily protein)
- AT2G35380 (Peroxidase superfamily protein)
- AT2G37130 (Peroxidase superfamily protein)
- AT2G38380 (Peroxidase superfamily protein)
- AT2G38390 (Peroxidase superfamily protein)
- AT2G39040 (Peroxidase superfamily protein)
- AT2G41480 (peroxidase superfamily protein)
- AT2G41810 (imidazolonepropionase (Protein of unknown function, DUF642))
- AT2G43480 (Peroxidase superfamily protein)
- AT2G46930 (Pectinacetylesterase family protein)
- AT2G47340 (Plant invertase/pectin methylesterase inhibitor superfamily protein)
- AT2G47550 (Plant invertase/pectin methylesterase inhibitor superfamily)
- AT2G47670 (Plant invertase/pectin methylesterase inhibitor superfamily protein)
- AT3G01190 (Peroxidase superfamily protein)
- AT3G03670 (Peroxidase superfamily protein)
- AT3G05610 (Plant invertase/pectin methylesterase inhibitor superfamily)
- AT3G05741 (Plant invertase/pectin methylesterase inhibitor superfamily protein)
- AT3G05910 (Pectinacetylesterase family protein)
- AT3G06830 (Plant invertase/pectin methylesterase inhibitor superfamily)
- AT3G10720 (Plant invertase/pectin methylesterase inhibitor superfamily)
- AT3G12880 (Plant invertase/pectin methylesterase inhibitor superfamily protein)
- AT3G17070 (Peroxidase family protein)
- AT3G17130 (Plant invertase/pectin methylesterase inhibitor superfamily protein)
- AT3G17152 (Plant invertase/pectin methylesterase inhibitor superfamily protein)
- AT3G17225 (Plant invertase/pectin methylesterase inhibitor superfamily protein)
- AT3G19020 (Leucine-rich repeat (LRR) family protein)
- AT3G36659 (Plant invertase/pectin methylesterase inhibitor superfamily protein)
- AT3G42570 (peroxidase family protein)
- AT3G47380 (Plant invertase/pectin methylesterase inhibitor superfamily protein)
- AT3G47670 (Plant invertase/pectin methylesterase inhibitor superfamily protein)
- AT3G62060 (Pectinacetylesterase family protein)
- AT3G62820 (Plant invertase/pectin methylesterase inhibitor superfamily protein)
- AT4G00872 (Plant invertase/pectin methylesterase inhibitor superfamily protein)
- AT4G02250 (Plant invertase/pectin methylesterase inhibitor superfamily protein)
- AT4G02300 (Plant invertase/pectin methylesterase inhibitor superfamily)
- AT4G02320 (Plant invertase/pectin methylesterase inhibitor superfamily)
- AT4G08780 (Peroxidase superfamily protein)
- AT4G11290 (Peroxidase superfamily protein)
- AT4G15750 (Plant invertase/pectin methylesterase inhibitor superfamily protein)
- AT4G15980 (Plant invertase/pectin methylesterase inhibitor superfamily)
- AT4G16270 (peroxidase superfamily protein)
- AT4G18670 (Leucine-rich repeat (LRR) family protein)
- AT4G19420 (Pectinacetylesterase family protein)
- AT4G25980 (peroxidase superfamily protein)
- AT4G26010 (Peroxidase superfamily protein)
- AT4G28380 (Leucine-rich repeat (LRR) family protein)
- AT4G31760 (peroxidase superfamily protein)
- AT4G33420 (Peroxidase superfamily protein)
- AT4G33870 (Peroxidase superfamily protein)
- AT4G33970 (Leucine-rich repeat (LRR) family protein)
- AT5G04970 (Plant invertase/pectin methylesterase inhibitor superfamily)
- AT5G06730 (Peroxidase superfamily protein)
- AT5G14150 (Emb:.1 protein, putative (Protein of unknown function, DUF642))
- AT5G15180 (Peroxidase superfamily protein)
- AT5G15870 (glycosyl hydrolase family 81 protein)
- AT5G19880 (Peroxidase superfamily protein)
- AT5G19890 (Peroxidase superfamily protein)
- AT5G20740 (Plant invertase/pectin methylesterase inhibitor superfamily protein)
- AT5G20860 (Plant invertase/pectin methylesterase inhibitor superfamily)
- AT5G24070 (Peroxidase superfamily protein)
- AT5G25550 (Leucine-rich repeat (LRR) family protein)
- AT5G26670 (Pectinacetylesterase family protein)
- AT5G27870 (Plant invertase/pectin methylesterase inhibitor superfamily)
- AT5G38610 (Plant invertase/pectin methylesterase inhibitor superfamily protein)
- AT5G39580 (Peroxidase superfamily protein)
- AT5G46980 (Plant invertase/pectin methylesterase inhibitor superfamily protein)
- AT5G46990 (Plant invertase/pectin methylesterase inhibitor superfamily protein)
- AT5G49180 (Plant invertase/pectin methylesterase inhibitor superfamily)
- AT5G51520 (Plant invertase/pectin methylesterase inhibitor superfamily protein)
- AT5G51890 (Peroxidase superfamily protein)
- AT5G58390 (Peroxidase superfamily protein)
- AT5G58400 (Peroxidase superfamily protein)
- AT5G62340 (Plant invertase/pectin methylesterase inhibitor superfamily protein)
- AT5G62350 (Plant invertase/pectin methylesterase inhibitor superfamily protein)
- AT5G62360 (Plant invertase/pectin methylesterase inhibitor superfamily protein)
- AT5G64110 (Peroxidase superfamily protein)
- ATPMEPCRB (Plant invertase/pectin methylesterase inhibitor superfamily)
- ATPMEPCRC (pectinesterase family protein)
- ATPMEPCRD (Plant invertase/pectin methylesterase inhibitor superfamily)
- BGAL11 (beta-galactosidase 11)
- BGAL14 (beta-galactosidase 14)
- BGAL15 (beta-galactosidase 15)
- BGAL16 (beta-galactosidase 16)
- BGAL4 (beta-galactosidase 4)
- BGAL7 (beta-galactosidase 7)
- BGAL9 (beta galactosidase 9)
- C/VIF2 (cell wall / vacuolar inhibitor of fructosidase 2)
- JP630 (BURP domain-containing protein)
- LCR66 (low-molecular-weight cysteine-rich 66)
- LCR71 (miscRNA)
- PA2 (peroxidase 2)
- PAP11 (purple acid phosphatase 11)
- PAP12 (purple acid phosphatase 12)
- PAP19 (purple acid phosphatase 19)
- PAP5 (purple acid phosphatase 5)
- PAP6 (purple acid phosphatase 6)
- PELPK2 (hydroxyproline-rich glycoprotein family protein)
- PER4 (Peroxidase superfamily protein)
- PME1
- PME61 (pectin methylesterase 61)
- PMEPCRF (pectin methylesterase PCR fragment F)
- Prx37 (Peroxidase superfamily protein)
- RCI3 (Peroxidase superfamily protein)
- RHS18 (root hair specific 18)
- UNE11 (Plant invertase/pectin methylesterase inhibitor superfamily protein)
- XTH10 (xyloglucan endotransglucosylase/hydrolase 10)
- XTH13 (xyloglucan endotransglucosylase/hydrolase 13)
- XTH14 (xyloglucan endotransglucosylase/hydrolase 14)
- XTH15 (xyloglucan endotransglucosylase/hydrolase 15)
- XTH16 (xyloglucan endotransglucosylase/hydrolase 16)
- XTH18 (xyloglucan endotransglucosylase/hydrolase 18)
- XTH19 (xyloglucan endotransglucosylase/hydrolase 19)
- XTH20 (xyloglucan endotransglucosylase/hydrolase 20)
- XTH21 (xyloglucan endotransglucosylase/hydrolase 21)
- XTH25 (xyloglucan endotransglucosylase/hydrolase 25)
- XTH5 (xyloglucan endotransglucosylase/hydrolase 5)

Genes annotated directly: located in, ISS (22):
- AT1G11770 (FAD-binding Berberine family protein)
- AT1G26380 (FAD-binding Berberine family protein)
- AT1G26390 (FAD-binding Berberine family protein)
- AT1G26400 (FAD-binding Berberine family protein)
- AT1G26410 (FAD-binding Berberine family protein)
- AT1G26420 (FAD-binding Berberine family protein)
- AT1G30700 (FAD-binding Berberine family protein)
- AT1G30720 (FAD-binding Berberine family protein)
- AT1G30730 (FAD-binding Berberine family protein)
- AT1G30740 (FAD-binding Berberine family protein)
- AT1G34575 (FAD-binding Berberine family protein)
- AT2G34810 (FAD-binding Berberine family protein)
- AT2G41451 (glycosyltransferase-like protein)
- AT3G57200 (glycosyltransferase-like protein)
- AT4G20800 (FAD-binding Berberine family protein)
- AT4G20820 (FAD-binding Berberine family protein)
- AT4G20840 (FAD-binding Berberine family protein)
- AT5G44440 (FAD-binding Berberine family protein)
- CDT1 (cadmium tolerance 1)
- GGH2 (gamma-glutamyl hydrolase 2)
- TED6 (tracheary element differentiation-related 6)
- TED7 (tracheary element differentiation-related 7)

Shown not to apply (3):
- SOFL2 (SOB five-like 2): located in, IDA PMID:29467189
- SOB5 (suppressor of phytochrome b 5): located in, IDA PMID:16709198; IDA PMID:29467189
- SOFL1 (SOB five-like 1): located in, IDA PMID:29467189

Further genes annotated to more specific terms (29):
CASP1, ESB1, CASP3, AT3G15380, AT2G16385, KINESIN-13A, LAC5, CASP5, AT3G10680, GSO1, ROPGEF4, HRGP1, SEOa, MYB39, CASP4, AT4G34600, RAC10, EPR1, NAC101, AT5G14550, EXT4, ROPGAP3, SEOR1, LAC1, LAC3,
MYB36, LAC13, GSO2, CASP2
